Organism: Rattus norvegicus
Source: Rat Genome Database disease ontology annotations (part 4 of 4)
Further genes annotated only to more specific terms: 3680
Evidence codes: ISO sequence orthology

Genes annotated directly, continued:
- Serpinc1: ISO from ClinVar PMID:28492532
- Serpinf1: ISO from ClinVar PMID:28492532
- Serping1: ISO from ClinVar PMID:12402344
- Serpinh1: ISO from ClinVar PMID:28492532
- Serpini1: ISO from ClinVar PMID:25741868
- Set: ISO from ClinVar PMID:25741868
- Setbp1: ISO from ClinVar PMID:20436468
- Setd1a: ISO from ClinVar PMID:25741868
- Setd1b: ISO from ClinVar PMID:25741868
- Setd2: ISO from ClinVar PMID:22495309
- Setd5 (SET domain containing 5): ISO from ClinVar PMID:24680889
- Setx: ISO from ClinVar PMID:14770181; ISO from ClinVar PMID:17159128
- Sf3b4: ISO from ClinVar PMID:25741868
- Sfrp4 (secreted frizzled-related protein 4): ISO from ClinVar PMID:28492532
- Sftpb (surfactant protein B): ISO PMID:15790974
- Sftpc: ISO PMID:15790974; ISO from ClinVar PMID:22308375
- Sfxn4: ISO from ClinVar PMID:28492532
- Sgca: ISO from ClinVar PMID:25741868
- Sgcb: ISO from ClinVar PMID:28492532
- Sgcd: ISO from ClinVar PMID:18414213
- Sgce: ISO from ClinVar PMID:28492532
- Sgpl1: ISO from ClinVar PMID:25741868
- Sgsh: ISO from ClinVar PMID:15146460; ISO from ClinVar PMID:25741868
- Sh2b3: ISO from ClinVar PMID:25741868
- Sh2d1a: ISO from ClinVar PMID:25741868
- Sh3bp2: ISO from ClinVar PMID:25741868
- Sh3pxd2b: ISO from ClinVar PMID:25741868
- Sh3tc2: ISO from ClinVar PMID:16199547
- Shank1 (SH3 and multiple ankyrin repeat domains 1): ISO from ClinVar PMID:25741868
- Shank2: ISO from ClinVar PMID:20473310
- Shank3: ISO from ClinVar PMID:11431708
- Shh: ISO from ClinVar PMID:11479728
- Shmt2: ISO from ClinVar PMID:25741868
- Si: ISO from ClinVar PMID:16329100
- Sigmar1: ISO from ClinVar PMID:21842496
- Sik1: ISO from ClinVar PMID:15511237
- Sil1: ISO from ClinVar PMID:25741868
- Sim1: ISO from ClinVar PMID:28492532
- Sin3a: ISO from ClinVar PMID:25741868
- Six1: ISO from ClinVar PMID:12843324
- Six3: ISO from ClinVar PMID:16323008
- Ski: ISO from ClinVar PMID:19114989
- Skic2 (SKI2 subunit of superkiller complex): ISO from ClinVar PMID:28492532
- Skic3: ISO from ClinVar PMID:28492532
- Slc11a2: ISO from ClinVar PMID:28492532
- Slc12a1 (solute carrier family 12 member 1): ISO from ClinVar PMID:25741868
- Slc12a2: ISO from ClinVar PMID:25741868
- Slc12a3 (solute carrier family 12 member 3): ISO from ClinVar PMID:11168953
- Slc12a6: ISO from ClinVar PMID:16606917
- Slc13a5: ISO from ClinVar PMID:24995870
- Slc16a1: ISO from ClinVar PMID:25741868
- Slc16a2: ISO from ClinVar PMID:15980113
- Slc17a5: ISO from ClinVar PMID:24767253
- Slc17a8: ISO from ClinVar PMID:25741868
- Slc18a2: ISO from ClinVar PMID:17576681
- Slc19a2: ISO from ClinVar PMID:19643445
- Slc19a3: ISO from ClinVar PMID:15871139
- Slc1a2 (solute carrier family 1 member 2): ISO from ClinVar PMID:28492532
- Slc1a3: ISO from ClinVar PMID:28492532
- Slc1a4 (solute carrier family 1 member 4): ISO from ClinVar PMID:25741868
- Slc20a2: ISO from ClinVar PMID:25741868
- Slc22a12 (solute carrier family 22 member 12): ISO from ClinVar PMID:21148271
- Slc22a5: ISO from ClinVar PMID:12210323
- Slc24a1: ISO from ClinVar PMID:28492532
- Slc24a5: ISO from ClinVar PMID:28492532
- Slc25a1: ISO from ClinVar PMID:17576681
- Slc25a12: ISO from ClinVar PMID:28492532
- Slc25a15: ISO from ClinVar PMID:25741868
- Slc25a19: ISO from ClinVar PMID:18414213
- Slc25a20: ISO from ClinVar PMID:28492532
- Slc25a22: ISO from ClinVar PMID:17576681
- Slc25a24: ISO from ClinVar PMID:28492532
- Slc25a26 (solute carrier family 25 member 26): ISO from ClinVar PMID:25741868
- Slc25a38: ISO from ClinVar PMID:25741868
- Slc25a4: ISO from ClinVar PMID:25741868
- Slc25a42 (solute carrier family 25, member 42): ISO from ClinVar PMID:28492532
- Slc25a46: ISO from ClinVar PMID:17576681
- Slc26a1: ISO from ClinVar PMID:15300847
- Slc26a2: ISO from ClinVar PMID:10465113
- Slc26a3: ISO from ClinVar PMID:25741868
- Slc26a4: ISO from ClinVar PMID:10700480
- Slc26a5 (solute carrier family 26 member 5): ISO from ClinVar PMID:25741868
- Slc27a4: ISO from ClinVar PMID:16199547
- Slc29a3: ISO from ClinVar PMID:28492532
- Slc2a1: ISO from ClinVar PMID:10980529
- Slc2a2: ISO from ClinVar PMID:25741868
- Slc30a10: ISO from ClinVar PMID:28492532
- Slc33a1: ISO from ClinVar PMID:25741868
- Slc34a1 (solute carrier family 34 member 1): ISO from ClinVar PMID:25741868
- Slc34a2: ISO from ClinVar PMID:28492532
- Slc34a3: ISO from ClinVar PMID:16199547
- Slc35a1: ISO from ClinVar PMID:25741868
- Slc35a2: ISO from ClinVar PMID:25741868
- Slc35c1: ISO from ClinVar PMID:25741868
- Slc35d1: ISO from ClinVar PMID:25741868
- Slc37a4: ISO from ClinVar PMID:10026167; ISO from ClinVar PMID:25741868
- Slc38a8: ISO from ClinVar PMID:24045842
- Slc39a13: ISO from ClinVar PMID:25741868
- Slc39a14: ISO from ClinVar PMID:28492532
- Slc39a4: ISO from ClinVar PMID:25741868
- Slc39a8: ISO from ClinVar PMID:17576681
- Slc3a1: ISO from ClinVar PMID:25741868
- Slc40a1 (solute carrier family 40 member 1): ISO from ClinVar PMID:25741868
- Slc45a2: ISO from ClinVar PMID:28492532
- Slc46a1: ISO from ClinVar PMID:28492532
- Slc4a1: ISO from ClinVar PMID:11934690
- Slc4a11: ISO from ClinVar PMID:28492532
- Slc4a3: ISO from ClinVar PMID:25741868
- Slc4a4: ISO from ClinVar PMID:25741868
- Slc52a2: ISO from ClinVar PMID:22864630
- Slc52a3: ISO from ClinVar PMID:20206331
- Slc5a1: ISO from ClinVar PMID:25741868
- Slc5a2: ISO from ClinVar PMID:21165652
- Slc5a5: ISO from ClinVar PMID:28492532
- Slc5a6: ISO from ClinVar PMID:25741868
- Slc5a7 (solute carrier family 5 member 7): ISO from ClinVar PMID:17576681
- Slc6a1: ISO from ClinVar PMID:17576681
- Slc6a19: ISO from ClinVar PMID:25741868
- Slc6a3: ISO from ClinVar PMID:10889530
- Slc6a5: ISO from ClinVar PMID:25741868
- Slc6a8: ISO from ClinVar PMID:15154114
- Slc6a9 (solute carrier family 6 member 9): ISO from ClinVar PMID:25741868
- Slc7a7: ISO from ClinVar PMID:25741868
- Slc7a9: ISO from ClinVar PMID:10471498
- Slc9a3 (solute carrier family 9 member A3): ISO from ClinVar PMID:28492532
- Slc9a6: ISO from ClinVar PMID:28492532
- Slco2a1: ISO from ClinVar PMID:28492532
- Slitrk6: ISO from ClinVar PMID:28492532
- Slx4 (SLX4 structure-specific endonuclease subunit): ISO from ClinVar PMID:25741868
- Smad2: ISO from ClinVar PMID:25741868; ISO from ClinVar PMID:28492532
- Smad6: ISO from ClinVar PMID:11739411
- Smad9 (SMAD family member 9): ISO from ClinVar PMID:25741868
- Smarca2: ISO from ClinVar PMID:18414213
- Smarcal1: ISO from ClinVar PMID:25741868
- Smarcb1: ISO from ClinVar PMID:22726846
- Smarcc1: ISO from ClinVar PMID:25741868
- Smarcc2: ISO from ClinVar PMID:25741868
- Smarcd2: ISO from ClinVar PMID:28492532
- Smc1a: ISO from ClinVar PMID:11532960
- Smc3: ISO from ClinVar PMID:17576681
- Smchd1: ISO from ClinVar PMID:25741868
- Smg8: ISO from ClinVar PMID:25741868
- Smo: ISO from ClinVar PMID:25741868
- Smoc1 (SPARC related modular calcium binding 1): ISO from ClinVar PMID:28492532
- Smpd1: ISO from ClinVar PMID:14681755
- Smpx: ISO from ClinVar PMID:28492532
- Sms: ISO from ClinVar PMID:18550699
- Snap25: ISO from ClinVar PMID:25741868
- Snap29: ISO from ClinVar PMID:25741868
- Snapc4: ISO from ClinVar PMID:28492532
- Snrnp200: ISO from ClinVar PMID:19878916
- Snrpb: ISO from ClinVar PMID:28492532
- Snx14: ISO from ClinVar PMID:25741868
- Snx27: ISO from ClinVar PMID:28492532
- Sod1 (superoxide dismutase 1): ISO from ClinVar PMID:28492532
- Son: ISO from ClinVar PMID:25741868
- Sord: ISO from ClinVar PMID:25741868
- Sos1: ISO from ClinVar PMID:19020799
- Sox11: ISO from ClinVar PMID:15254231
- Sox17: ISO from ClinVar PMID:25741868
- Sox18: ISO from ClinVar PMID:25741868
- Sox4: ISO from ClinVar PMID:30661772
- Sox5: ISO from ClinVar PMID:25741868
- Sox6: ISO from ClinVar PMID:25741868
- Sox9: ISO from ClinVar PMID:10446171
- Sp110: ISO from ClinVar PMID:28492532
- Spag1 (sperm associated antigen 1): ISO from ClinVar PMID:25741868
- Sparc: ISO from ClinVar PMID:25741868
- Spart: ISO from ClinVar PMID:25741868
- Spast: ISO from ClinVar PMID:12202986
- Spata7 (spermatogenesis associated 7): ISO from ClinVar PMID:28492532
- Speg: ISO from ClinVar PMID:25741868
- Spen: ISO from ClinVar PMID:25741868
- Spg11 (SPG11 vesicle trafficking associated, spatacsin): ISO from ClinVar PMID:16199547
- Spink5: ISO from ClinVar PMID:28492532
- Spop: ISO from ClinVar PMID:25741868
- Spr: ISO from ClinVar PMID:25741868
- Spred1: ISO from ClinVar PMID:19920235
- Spry1: ISO from ClinVar PMID:11983899
- Sptan1: ISO from ClinVar PMID:11911890
- Sptb: ISO from ClinVar PMID:25741868
- Sptbn1: ISO from ClinVar PMID:25741868
- Sptbn2: ISO from ClinVar PMID:17121810
- Sptbn4 (spectrin, beta, non-erythrocytic 4): ISO from ClinVar PMID:25741868
- Sptlc1: ISO from ClinVar PMID:11242114
- Sptlc2: ISO from ClinVar PMID:25741868
- Sqstm1: ISO from ClinVar PMID:17188686
- Srcap: ISO from ClinVar PMID:23193612
- Srd5a3: ISO from ClinVar PMID:25741868
- Srebf1: ISO from ClinVar PMID:25741868
- Srp54a (signal recognition particle 54A): ISO from ClinVar PMID:28492532
- Srrm2: ISO from ClinVar PMID:25741868
- Ssr4: ISO from ClinVar PMID:28492532
- St14: ISO from ClinVar PMID:28492532
- St3gal3: ISO from ClinVar PMID:18414213
- St3gal5: ISO from ClinVar PMID:28492532
- Stac3: ISO from ClinVar PMID:25741868
- Stag1: ISO from ClinVar PMID:25741868
- Stag2: ISO from ClinVar PMID:28492532
- Stambp: ISO from ClinVar PMID:25741868
- Star: ISO from ClinVar PMID:25741868
- Stat1 (signal transducer and activator of transcription 1): ISO from ClinVar PMID:24343863
- Stat2 (signal transducer and activator of transcription 2): ISO from ClinVar PMID:25741868
- Stat3: ISO from ClinVar PMID:20816194
- Stat5b: ISO from ClinVar PMID:25741868
- Stil: ISO from ClinVar PMID:23772360
- Stim1 (stromal interaction molecule 1): ISO from ClinVar PMID:25326555
- Sting1: ISO from ClinVar PMID:25741868
- Stk4: ISO from ClinVar PMID:28492532
- Stra6: ISO from ClinVar PMID:25741868
- Strada: ISO from ClinVar PMID:28492532
- Strc: ISO from ClinVar PMID:25741868
- Sts: ISO from ClinVar PMID:17576681
- Stt3a: ISO from ClinVar PMID:23842455
- Stub1: ISO from ClinVar PMID:24719489
- Stx11: ISO from ClinVar PMID:28492532
- Stx1b: ISO from ClinVar PMID:17576681
- Stx3: ISO from ClinVar PMID:28492532
- Stxbp1 (syntaxin binding protein 1): ISO from ClinVar PMID:16806828
- Stxbp2 (syntaxin binding protein 2): ISO from ClinVar PMID:25741868
- Sucla2 (succinate-CoA ligase ADP-forming subunit beta): ISO from ClinVar PMID:25741868
- Suclg1: ISO from ClinVar PMID:20453710
- Sult2b1: ISO from ClinVar PMID:28492532
- Suox: ISO from ClinVar PMID:12112661
- Supt16h: ISO from ClinVar PMID:25741868
- Surf1: ISO from ClinVar PMID:10443880
- Suz12 (SUZ12 polycomb repressive complex 2 subunit): ISO from ClinVar PMID:25741868
- Syn1: ISO from ClinVar PMID:15071120
- Syne1: ISO from ClinVar PMID:19542096
- Syngap1: ISO from ClinVar PMID:22692543
- Synj1: ISO from ClinVar PMID:25741868
- Syt1: ISO from ClinVar PMID:15456828
- Syt2: ISO from ClinVar PMID:25192047
- Szt2: ISO from ClinVar PMID:17576681
- Tab2: ISO from ClinVar PMID:25741868
- Taco1: ISO from ClinVar PMID:25741868
- Taf1: ISO from ClinVar PMID:25741868
- Taf2: ISO from ClinVar PMID:25741868
- Taf4: ISO from ClinVar PMID:35982159
- Taf6: ISO from ClinVar PMID:28492532
- Taldo1: ISO from ClinVar PMID:25741868
- Tanc2: ISO from ClinVar PMID:25741868
- Tango2: ISO from ClinVar PMID:25741868
- Taok1: ISO from ClinVar PMID:16761096
- Tap1: ISO from ClinVar PMID:25741868
- Tapt1: ISO from ClinVar PMID:28492532
- Tardbp: ISO from ClinVar PMID:18309045
- Tars2: ISO from ClinVar PMID:25741868
- Tbc1d1 (TBC1 domain family member 1): ISO from ClinVar PMID:25741868
- Tbc1d20: ISO from ClinVar PMID:25741868
- Tbc1d24: ISO from ClinVar PMID:16855591
- Tbc1d32: ISO from ClinVar PMID:28492532
- Tbcd: ISO from ClinVar PMID:25741868
- Tbce: ISO from ClinVar PMID:17576681
- Tbck: ISO from ClinVar PMID:16199547
- Tbk1: ISO from ClinVar PMID:28492532
- Tbl1xr1: ISO from ClinVar PMID:16893456
- Tbr1: ISO from ClinVar PMID:25741868
- Tbx15 (T-box transcription factor 15): ISO from ClinVar PMID:28492532
- Tbx18: ISO from ClinVar PMID:25741868
- Tbx19 (T-box transcription factor 19): ISO from ClinVar PMID:28492532
- Tbx22 (T-box transcription factor 22): ISO from ClinVar PMID:21248356
- Tbx3: ISO from ClinVar PMID:25741868
- Tbx4 (T-box transcription factor 4): ISO from ClinVar PMID:25741868
- Tbx6: ISO from ClinVar PMID:28054739
- Tbxa2r: ISO from ClinVar PMID:28492532
- Tbxas1: ISO from ClinVar PMID:28492532
- Tcf12: ISO from ClinVar PMID:23354436
- Tcf20: ISO from ClinVar PMID:25741868
- Tcf3: ISO from ClinVar PMID:25741868
- Tcf4: ISO from ClinVar PMID:19938247
- Tcf7l2: ISO from ClinVar PMID:34003604
- Tcirg1: ISO from ClinVar PMID:10942435
- Tcn2: ISO from ClinVar PMID:25741868
- Tcof1 (treacle ribosome biogenesis factor 1): ISO from ClinVar PMID:25741868
- Tctn1: ISO from ClinVar PMID:25741868
- Tctn2: ISO from ClinVar PMID:25741868
- Tctn3: ISO from ClinVar PMID:22883145
- Tdrd7: ISO from ClinVar PMID:28492532
- Tead1: ISO from ClinVar PMID:28492532
- Tecpr2: ISO from ClinVar PMID:25741868
- Tek: ISO from ClinVar PMID:25741868
- Telo2: ISO from ClinVar PMID:17576681
- Tenm3: ISO from ClinVar PMID:25741868
- Tet3: ISO from ClinVar PMID:25741868
- Tfap2a: ISO from ClinVar PMID:16199547
- Tfap2b: ISO from ClinVar PMID:15684060
- Tfe3: ISO from ClinVar PMID:25741868
- Tfg: ISO from ClinVar PMID:17576681
- Tfr2: ISO from ClinVar PMID:28492532
- Tfrc: ISO from ClinVar PMID:28492532
- Tg: ISO from ClinVar PMID:25741868
- Tgds: ISO from ClinVar PMID:25480037
- Tgfb1 (transforming growth factor, beta 1): ISO from ClinVar PMID:10973241
- Tgfb2: ISO from ClinVar PMID:25741868
- Tgfbi: ISO from ClinVar PMID:10328397
- Tgfbr2: ISO from ClinVar PMID:15731757
- Tgif1: ISO from ClinVar PMID:28492532
- Tgm1: ISO from ClinVar PMID:25741868
- Tgm5: ISO from ClinVar PMID:25741868
- Tgm6: ISO from ClinVar PMID:25741868
- Th: ISO from ClinVar PMID:22264700
- Thap1 (THAP domain containing 1): ISO from ClinVar PMID:26467025
- Thbd (thrombomodulin): ISO from ClinVar PMID:25741868
- Thg1l: ISO from ClinVar PMID:25741868
- Thoc2: ISO from ClinVar PMID:25741868
- Thoc6 (THO complex subunit 6): ISO from ClinVar PMID:25741868
- Thpol1: ISO from ClinVar PMID:25741868
- Thra: ISO from ClinVar PMID:22168587
- Thrb: ISO from ClinVar PMID:11327621
- Tia1: ISO from ClinVar PMID:28492532
- Timm50: ISO from ClinVar PMID:28492532
- Timm8a1: ISO from ClinVar PMID:28492532
- Tjp2: ISO from ClinVar PMID:24033266
- Tk2: ISO from ClinVar PMID:12682338
- Tlk2: ISO from ClinVar PMID:25741868
- Tmc1: ISO from ClinVar PMID:11850623; ISO from ClinVar PMID:24033266
- Tmc6: ISO from ClinVar PMID:28492532
- Tmc8: ISO from ClinVar PMID:28492532
- Tmco1: ISO from ClinVar PMID:28492532
- Tmem106b: ISO from ClinVar PMID:25741868
- Tmem126b: ISO from ClinVar PMID:28492532
- Tmem138: ISO from ClinVar PMID:25741868
- Tmem216: ISO from ClinVar PMID:25741868
- Tmem222: ISO from ClinVar PMID:25741868
- Tmem231: ISO from ClinVar PMID:25741868
- Tmem237: ISO from ClinVar PMID:25741868
- Tmem240: ISO from ClinVar PMID:25070513
- Tmem260: ISO from ClinVar PMID:25741868
- Tmem63a: ISO from ClinVar PMID:25741868
- Tmem63b: ISO from ClinVar PMID:25741868
- Tmem67 (transmembrane protein 67): ISO from ClinVar PMID:17377820
- Tmem70: ISO from ClinVar PMID:18953340
- Tmem94: ISO from ClinVar PMID:25741868
- Tmie: ISO from ClinVar PMID:24033266
- Tmprss3: ISO from ClinVar PMID:24033266
- Tmprss6: ISO from ClinVar PMID:25741868
- Tmtc3 (transmembrane O-mannosyltransferase targeting cadherins 3): ISO from ClinVar PMID:28492532
- Tnfaip3 (TNF alpha induced protein 3): ISO from ClinVar PMID:28492532
- Tnfrsf11a (TNF receptor superfamily member 11A): ISO from ClinVar PMID:28492532
- Tnfrsf11b: ISO from ClinVar PMID:28492532
- Tnfrsf13b: ISO from ClinVar PMID:16007086
- Tnfrsf1a (TNF receptor superfamily member 1A): ISO from ClinVar PMID:16508982
- Tnfrsf9: ISO from ClinVar PMID:28492532
- Tnnt1: ISO from ClinVar PMID:10952871
- Tnnt3: ISO from ClinVar PMID:16199547
- Tnpo3: ISO from ClinVar PMID:25741868
- Tnr: ISO from ClinVar PMID:25741868
- Tnrc6b: ISO from ClinVar PMID:25741868
- Tnxb: ISO from ClinVar PMID:11642233
- Toe1: ISO from ClinVar PMID:28492532
- Tonsl: ISO from ClinVar PMID:28492532
- Top3a: ISO from ClinVar PMID:28492532
- Topors: ISO from ClinVar PMID:28492532
- Tor1a: ISO from ClinVar PMID:25741868
- Tor1aip1: ISO from ClinVar PMID:25741868
- Tp63: ISO from ClinVar PMID:10535733
- Tpi1: ISO from ClinVar PMID:25741868
- Tpk1 (thiamin pyrophosphokinase 1): ISO from ClinVar PMID:22152682
- Tpm2: ISO from ClinVar PMID:11738357
- Tpm3: ISO from ClinVar PMID:28492532
- Tpp1: ISO from ClinVar PMID:10330339
- Tpp2 (tripeptidyl peptidase 2): ISO from ClinVar PMID:28492532
- Tprn: ISO from ClinVar PMID:24033266
- Traf7: ISO from ClinVar PMID:25741868
- Traip: ISO from ClinVar PMID:28492532
- Trak1: ISO from ClinVar PMID:25741868
- Trappc11: ISO from ClinVar PMID:17576681
- Trappc12: ISO from ClinVar PMID:25741868
- Trappc6b: ISO from ClinVar PMID:28492532
- Trappc9: ISO from ClinVar PMID:18414213
- Trem2: ISO from ClinVar PMID:28492532
- Trim37: ISO from ClinVar PMID:28492532
- Trim63: ISO from ClinVar PMID:25741868
- Trim8: ISO from ClinVar PMID:25741868
- Trio: ISO from ClinVar PMID:10652265
- Triobp: ISO from ClinVar PMID:24033266
- Trip11: ISO from ClinVar PMID:25741868
- Trip12: ISO from ClinVar PMID:25741868
- Trip4: ISO from ClinVar PMID:25741868
- Trit1: ISO from ClinVar PMID:25741868
- Trmt1: ISO from ClinVar PMID:25741868
- Trmt10a: ISO from ClinVar PMID:24204302
- Trmt5: ISO from ClinVar PMID:25741868
- Trmu: ISO from ClinVar PMID:19732863
- Trnt1: ISO from ClinVar PMID:25193871
- Trpc6: ISO from ClinVar PMID:25741868
- Trpm1: ISO from ClinVar PMID:25741868
- Trpm3: ISO from ClinVar PMID:25741868
- Trpm4: ISO from ClinVar PMID:21887725
- Trpm6: ISO from ClinVar PMID:25741868
- Trps1 (transcriptional repressor GATA binding 1): ISO from ClinVar PMID:11112658
- Trpv3: ISO from ClinVar PMID:25741868
- Trpv4: ISO from ClinVar PMID:11891693
- Trpv6: ISO from ClinVar PMID:25741868
- Trrap: ISO from ClinVar PMID:25741868
- Tsen2: ISO from ClinVar PMID:25741868
- Tsen54: ISO from ClinVar PMID:18711368
- Tsfm: ISO from ClinVar PMID:28492532
- Tshb: ISO from ClinVar PMID:25741868
- Tspan12: ISO from ClinVar PMID:28492532
- Tspear: ISO from ClinVar PMID:22678063
- Ttbk2: ISO from ClinVar PMID:25741868
- Ttc19 (tetratricopeptide repeat domain 19): ISO from ClinVar PMID:28492532
- Ttc21b: ISO from ClinVar PMID:25741868
- Ttc7a: ISO from ClinVar PMID:25741868
- Ttc8: ISO from ClinVar PMID:25741868
- Ttll5: ISO from ClinVar PMID:28492532
- Ttpa: ISO from ClinVar PMID:28492532
- Tuba1a: ISO from ClinVar PMID:18414213
- Tubb1 (tubulin, beta 1 class VI): ISO from ClinVar PMID:25741868
- Tubb2a (tubulin, beta 2A class IIa): ISO from ClinVar PMID:28492532
- Tubb2b: ISO from ClinVar PMID:22591407
- Tubb3: ISO from ClinVar PMID:20829227
- Tubb4a: ISO from ClinVar PMID:22791712
- Tubb4b: ISO from ClinVar PMID:17124495
- Tubb5: ISO from ClinVar PMID:25741868
- Tubg1: ISO from ClinVar PMID:28492532
- Tubgcp4: ISO from ClinVar PMID:28492532
- Tubgcp6: ISO from ClinVar PMID:25741868
- Tufm: ISO from ClinVar PMID:25741868
- Tulp1: ISO from ClinVar PMID:28492532
- Tusc3: ISO from ClinVar PMID:18455129
- Twist1: ISO from ClinVar PMID:10649491
- Twnk: ISO from ClinVar PMID:25741868
- Txnl4a: ISO from ClinVar PMID:25741868
- Tyk2: ISO from ClinVar PMID:25741868
- Tymp (thymidine phosphorylase): ISO from ClinVar PMID:25741868
- Tyr: ISO from ClinVar PMID:13680365
- Tyrobp: ISO from ClinVar PMID:28492532
- Tyrp1: ISO from ClinVar PMID:28492532
- U2af2 (U2 small nuclear RNA auxiliary factor 2): ISO from ClinVar PMID:25741868
- Uba1: ISO from ClinVar PMID:25741868
- Uba2: ISO from ClinVar PMID:25741868
- Ube2a: ISO from ClinVar PMID:25741868
- Ube3a: ISO from ClinVar PMID:15263005
- Ube3b: ISO from ClinVar PMID:16199547
- Ubr1: ISO from ClinVar PMID:25741868
- Uchl1: ISO from ClinVar PMID:17576681
- Ugdh: ISO from ClinVar PMID:32001716
- Ugp2 (UDP-glucose pyrophosphorylase 2): ISO from ClinVar PMID:25741868
- Umod: ISO from ClinVar PMID:16883323
- Umps: ISO from ClinVar PMID:28492532
- Unc13d: ISO from ClinVar PMID:28492532
- Unc45a: ISO from ClinVar PMID:28492532
- Unc45b: ISO from ClinVar PMID:12356907
- Unc79 (unc-79 subunit of NALCN channel complex): ISO from ClinVar PMID:25741868
- Unc80: ISO from ClinVar PMID:16199547
- Upb1: ISO from ClinVar PMID:11783491
- Upf3b (UPF3B, regulator of nonsense mediated mRNA decay): ISO from ClinVar PMID:16199547
- Urod: ISO from ClinVar PMID:1634232
- Uros: ISO from ClinVar PMID:25741868
- Usb1: ISO from ClinVar PMID:25741868
- Ush1c: ISO from ClinVar PMID:10973247
- Ush1g: ISO from ClinVar PMID:25741868
- Ush2a: ISO from ClinVar PMID:10729113
- Usp27x: ISO from ClinVar PMID:25741868
- Usp53: ISO from ClinVar PMID:28492532
- Usp7: ISO from ClinVar PMID:16199547
- Usp9x: ISO from ClinVar PMID:24607389
- Vac14: ISO from ClinVar PMID:25741868
- Vamp2 (vesicle-associated membrane protein 2): ISO from ClinVar PMID:25741868
- Vapb: ISO from ClinVar PMID:15372378
- Vars1: ISO from ClinVar PMID:25741868
- Vars2: ISO from ClinVar PMID:12345
- Vcan: ISO from ClinVar PMID:25741868
- Vcp: ISO from ClinVar PMID:15034582
- Vdr (vitamin D receptor): ISO from CTD PMID:17451081; ISO from ClinVar PMID:25741868
- Vipas39: ISO from ClinVar PMID:25741868
- Vldlr: ISO from ClinVar PMID:25741868
- Vma12: ISO from ClinVar PMID:28492532
- Vma21: ISO from ClinVar PMID:28492532
- Vma22: ISO from ClinVar PMID:28492532
- Vps13a: ISO from ClinVar PMID:25741868
- Vps13b: ISO from ClinVar PMID:15141358
- Vps13c: ISO from ClinVar PMID:28492532
- Vps13d: ISO from ClinVar PMID:17576681; ISO from ClinVar PMID:24776741
- Vps33b: ISO from ClinVar PMID:25741868
- Vps35: ISO from ClinVar PMID:28492532
- Vps41: ISO from ClinVar PMID:25741868
- Vps45: ISO from ClinVar PMID:28492532
- Vps53: ISO from ClinVar PMID:25741868
- Vrk1: ISO from ClinVar PMID:17576681
- Vsx1: ISO from ClinVar PMID:28492532
- Vsx2: ISO from ClinVar PMID:28492532
- Vwf: ISO from ClinVar PMID:12649144; ISO from ClinVar PMID:25741868
- Wac: ISO from ClinVar PMID:23033978
- Wars1: ISO from ClinVar PMID:25741868
- Wars2 (tryptophanyl tRNA synthetase 2 (mitochondrial)): ISO from ClinVar PMID:25741868
- Was: ISO from ClinVar PMID:25741868
- Washc4: ISO from ClinVar PMID:25741868
- Washc5: ISO from ClinVar PMID:28492532
- Wbp11 (WW domain binding protein 11): ISO from ClinVar PMID:25741868
- Wdfy3: ISO from ClinVar PMID:25741868
- Wdpcp (WD repeat containing planar cell polarity effector): ISO from ClinVar PMID:25741868
- Wdr1: ISO from ClinVar PMID:28492532
- Wdr11: ISO from ClinVar PMID:25741868
- Wdr19: ISO from ClinVar PMID:23683095
- Wdr26: ISO from ClinVar PMID:28518168
- Wdr35: ISO from ClinVar PMID:25741868
- Wdr37: ISO from ClinVar PMID:25741868
- Wdr4: ISO from ClinVar PMID:25741868
- Wdr45: ISO from ClinVar PMID:23176820
- Wdr62: ISO from ClinVar PMID:25741868
- Wdr72: ISO from ClinVar PMID:25741868
- Wdr73: ISO from ClinVar PMID:17576681
- Wdr81: ISO from ClinVar PMID:25741868
- Wfdc17: ISO from ClinVar PMID:25741868
- Wfs1: ISO from ClinVar PMID:10521293
- Whrn: ISO from ClinVar PMID:25741868
- Wipf1: ISO from ClinVar PMID:28492532
- Wnk1: ISO from ClinVar PMID:16199547
- Wnk4: ISO from ClinVar PMID:25741868
- Wnt1: ISO from ClinVar PMID:25741868
- Wnt10a: ISO from ClinVar PMID:22581971
- Wnt10b: ISO from ClinVar PMID:28492532
- Wnt4: ISO from ClinVar PMID:25741868
- Wnt5a: ISO from ClinVar PMID:25741868
- Wnt7a: ISO from ClinVar PMID:25741868
- Wrn: ISO from ClinVar PMID:25741868
- Wt1: ISO from ClinVar PMID:10762296
- Wwox: ISO from ClinVar PMID:25741868
- Xdh: ISO from ClinVar PMID:25741868
- Xiap: ISO from ClinVar PMID:28492532
- Xk: ISO from ClinVar PMID:25741868
- Xpa: ISO from ClinVar PMID:25741868
- Xpc: ISO from ClinVar PMID:25741868
- Xpnpep3: ISO from ClinVar PMID:25741868
- Xpr1: ISO from ClinVar PMID:28492532
- Xrcc4: ISO from ClinVar PMID:25741868
- Xylt1: ISO from ClinVar PMID:17576681
- Xylt2: ISO from ClinVar PMID:26027496
- Yars1: ISO from ClinVar PMID:21384131
- Yars2: ISO from ClinVar PMID:20598274
- Ywhag: ISO from ClinVar PMID:25741868
- Yy1 (YY1 transcription factor): ISO from ClinVar PMID:28575647
- Zap70: ISO from ClinVar PMID:25741868
- Zbtb18: ISO from ClinVar PMID:25356970
- Zbtb20: ISO from ClinVar PMID:10940247
- Zbtb24: ISO from ClinVar PMID:28492532
- Zc4h2: ISO from ClinVar PMID:23623388
- Zdhhc9: ISO from ClinVar PMID:24357419
- Zeb1: ISO from ClinVar PMID:16252232
- Zeb2: ISO from ClinVar PMID:11448942
- Zfp142 (zinc finger protein 142): ISO from ClinVar PMID:25741868
- Zfp148: ISO from ClinVar PMID:27964749
- Zfp292: ISO from ClinVar PMID:25741868
- Zfp335: ISO from ClinVar PMID:19131338
- Zfp462: ISO from ClinVar PMID:25741868
- Zfp526: ISO from ClinVar PMID:25741868
- Zfp57: ISO from ClinVar PMID:25741868
- Zfp711: ISO from ClinVar PMID:25741868
- Zfpm2: ISO from ClinVar PMID:25741868
- Zfyve26: ISO from ClinVar PMID:16199547
- Zic1: ISO from ClinVar PMID:27884935
- Zic2: ISO from ClinVar PMID:15221788
- Zic3: ISO from ClinVar PMID:28492532
- Zmiz1: ISO from ClinVar PMID:25741868
- Zmym2: ISO from ClinVar PMID:22495311
- Zmym3 (zinc finger MYM-type containing 3): ISO from ClinVar PMID:28492532
- Zmynd10: ISO from ClinVar PMID:28492532
- Zmynd11: ISO from ClinVar PMID:25217958
- Znf408: ISO from ClinVar PMID:28492532
- Znfx1: ISO from ClinVar PMID:25741868
- Zp1 (zona pellucida glycoprotein 1): ISO from ClinVar PMID:25741868
- Zswim6: ISO from ClinVar PMID:25741868

Genes annotated directly: ISO from ClinVar (494):
Pofut1, Kars1, Tmem98, Reep6, Tap2, Ncf1, Mmadhc, Slc30a2, Khdc3, Snca, Yif1b, Ccnjl, Rd3, Rsph1, Armc5, Gnb3, Spef2, Ddx6, Cpeb3, Entpd2, Bloc1s6, Prr12, Calm2, Ttc12, Pigs,
Prrx1, Vps4a, Cfap53, Atp6v0a1, Atp11a, Dhh, Fkbp15, Aldh1a3, Arhgdia, Usp18, Lrfn5, Ada, Lnpk, Trhr, Rho, Syncrip, Vangl1, Antxr2, Nr5a1, C1qa, Smarce1, Smarcd1, Hba-a1, Eed, Arl2bp,
Frmd5, Ube4a, Htt, Sf3b2, Pitx3, Nid1, Cdk19, Ak2, C4a, Ferry3, Agtpbp1, Smc5, Rev3l, Rspo4, Stx1a, Park7, Rictor, Srsf1, Aldoa, Dlk1, Vegfc, Slc25a13, Twist2, Dmpk, Atp9a,
Atxn10, Obscn, Ndufaf8, Csta, Fzr1, Fcgbp, Kdsr, Lacc1, Adcy3, Arpc5, Hs2st1, Sec61a1, Trappc2, Dtx2, Eef1b2, Arg1, Emg1, Mkrn3, Exosc5, Edaradd, Nrp2, Pik3cg, Srd5a2, Adgrl1, G6pd,
Atxn2, Dnajc3, Ppil1, Sgcg, Jagn1, Rph3a, Tti1, Glra2, Napb, Ncf2, Rac2, E2f1, Pde6d, Actl6a, F13b, Adam10, Fmn2, Rnaset2, Syp, Cdc7, Lhx1, Aopep, Gtf2e2, Mia3, Grk1,
Mtif2, Scyl2, Slit2, Adam22, Mmp21, Cwf19l1, Thbs3, Secisbp2, Perp, Wasf1, Cdh1, Il1rn, Tnfsf11, Znhit3, Orc6, Vps16, Dok6, Prkra, Pfn1, Ccdc186, Clmp, Rab27a, Ofd1, Tasp1, Duoxa2,
Egln1, Fezf1, Ppp1cb, Chrdl1, Bhlha9, Plag1, Sri, Padi6, Katnal2, Cachd1, Sprtn, Hes7, Smarcad1, Vps11, Bltp1, Cd59b, Slc24a4, Zfp75d, Cers3, Slc38a3, Ripk4, Nptx1, Smg9, Slfn14, Ecm1,
Pcdhga4, Kcnc2, Coa7, Git1, Ift27, Gnrhr, Pou3f2, Cacna1c, Elp2, Bcas3, Ranbp2, Hadh, Tnpo2, Ivd, Cfap418, Mtcl1, Stn1, Cnot2, Pdp1, Atp2a2, Kpna3, Mymk, Atxn1, Ncapd2, Atxn3,
Nectin1, Bbs5, Coa6, Krt13, Pmp2, Col1a1, Tra2b, Cd3e, Chpf2, F10, Cfap47, Aldh6a1, Hdac1, Fam50a, Krt10, Hoxa2, Vangl2, Cfap300, Zbtb7a, Itga11, Rpl13, Mip, Tceal1, Prps1, Rnpc3,
Tpo, Blnk, Lpl, Klk11, Ascc3, Patl2, F11, Rsrc1, Angpt1, A4gnt, Svbp, Cpe, Capn10, Pi4ka, Fzd6, Dot1l, Slc26a7, Nt5e, Basp1, Kif5c, Zmpste24, Ikbkg, Myoc, Slc9a1, Kctd3,
Cabp4, Asprv1, Actl6b, Il12b, Pigu, Plekhh2, Prdx3, Ubap1, B9d1, Crygs, Gtf2h5, Pcdha2, Slc35a3, Exoc7, Lig3, Fbn1, Tsr3, Tmem147, Mesp2, Rragc, Arhgap29, Cd70, Cldn5, Atp5mc3, Slc30a9,
Afg2b, Hamp, Lmod2, Dcn, Gnaq, Ssbp1, Tnni2, Dpm1, Cox7b, Col25a1, Nkx2-2, Odad4, Cdk8, Prkacb, Smn1, Osmr, Cnot9, Prkg2, Hnrnpa2b1, Sass6, Pappa, Emx2, Dpysl2, Tti2, Nup188,
Krt86, Rap1b, C9h2orf69, Cited2, Tp73, Pkd1l3, Dcps, Tbp, Cfap410, Mycbp2, Nop56, Prpf3, Ap3b2, Prg4, Nfib, Mdfic, Ret, Abhd16a, Wdr45b, Otud6b, Tomm70, Igfbp7, Larp7, Rrm2, Msh4,
Tmem38b, Rragd, Gpnmb, Naa38, Gle1, Krt4, Pde10a, Tmem151a, Pgm2l1, Fra10ac1, Ddx23, Jph3, Prpf19, Lztr1, Cnbp, Klk4, Aebp1, Mertk, Kcnab2, Gcsh, Eif4a3, Tbx1, Fgf13, Mlip, Psat1,
Ppfia3, Dram2, Nckap1, Foxj1, Dao, F9, Rfc1, Dgkz, Acbd6, Tdp2, Ankle2, Mettl5, Sack1h, Eef1d, Coch, Lepr, Col5a1, Relt, Erbb2, Rhoa, Icoslg, Slf2, Rab33b, Mpv17, Apaf1,
Cby1, Slc4a10, Phox2a, Txndc15, Dnah2, Msmo1, Abhd5, Dpy19l2, Bcl10, Spint2, Rfx7, Flvcr2, Hcn2, Eif2s3, Mcm8, Hmgb1, Mcts1, Arf3, Cfl2, Hoxb1, Sc5d, Samd12, Stat6, Aicda, Ndufa1,
Nr1h4, Hp, Icos, Lrat, Tulp3, Las1l, Il36rn, Cxcr4, Bag5, Ntf4, Ptcd3, Cep85l, Rora, Meox1, Itgb6, Fkbp6, Tat, Atcay, Mapk1, Ttn, Epb41l5, Hnrnpc, Alx1, Pls1, Smarca5,
Lztfl1, Slc10a7, Kcna3, Rnf125, Pramef17, Cbl, Stag3, Corin, Fbxo28, Gnai1, Camsap1, Aurkc, Htr2c, Lrp1b, Slc32a1, Snx10, Myt1, Sost, Hsd17b10, Phf8, Jam2, Gale, Adamts19, Chmp2b, Rbmx,
Raver1, Dct, Tsen15, P4htm, Mpig6b, Rlbp1, Tacr3, Pappa2, Tbl1x, Bub1, Cldn10, Slc2a9, Kcnn3, Pcare, Dhx9, Taf13, Mgp, Siah1, Ptprq, Tbc1d23, Tex11, Tuba4a, Gars1, Lama4, Ptrh2,
Shoc1, Dhfr, Gnb2, Tuft1, Iqce, Bmp15, Phf5a, Lrp12, Ccdc160, Hand2, Galm, Ntng2, Smpd4, Arr3, Hba-a2, Eif3f, Itga2, Neurl1b, Tbc1d2b

Disease: genetic disease
A disease that has material basis in genetic variations in the human genome.
Identifier: DOID:630
Synonyms: genetic diseases; Genetic Disorder; genetic disorders; Hereditary Disease; Hereditary Diseases; HEREDITARY DISORDER
Parent terms: is a Congenital, Hereditary, and Neonatal Diseases and Abnormalities
Child terms with annotated genes: desquamative interstitial pneumonia (1); monogenic disease (4763); hereditary lymphedema (20); telomere biology disorder (1); progressive familial intrahepatic cholestasis (14); chromosomal disease (381); adrenocorticotropic hormone deficiency (2); familial hypertrophic cardiomyopathy (83); polygenic disease (141); Cenani-Lenz syndactyly syndrome (1); advanced sleep phase syndrome 3 (1); frontotemporal dementia and/or amyotrophic lateral sclerosis 3 (1); frontotemporal dementia and/or amyotrophic lateral sclerosis 4 (2); atrial heart septal defect 3 (1); atrial heart septal defect 4 (1); cataract 27 (2); brachydactyly type B1 (1); brachydactyly type E1 (2); brachydactyly type B2 (1); brachydactyly type E2 (1); brachydactyly type A1C (1); brachydactyly type A1D (1); thalassemia (120); primary hypertrophic osteoarthropathy (2); Marfan syndrome (98); Kallmann syndrome (12); inherited metabolic disorder (3038); BOCKENHEIMER SYNDROME (1); Nervous System Heredodegenerative Disorders (1218); Familial Dysalbuminemic Hyperthyroxinemia (1); Hereditary Eye Diseases (617); Aquaporin 1 Deficiency (1); Familial Hemophagocytic Lymphohistiocytoses (9); Familial Mixed Cryoglobulinemia (1); Sacral Agenesis with Vertebral Anomalies (1); Laminopathies (47); Congenital Hepatic Fibrosis (5); Nonimmune Chronic Idiopathic Neutropenia, Adult (2); Hereditary Neoplastic Syndromes (615); Genetic Skin Diseases (730); Familial Cirrhosis (1); Dwarfism (845); Congenital Pain Insensitivity (21)
